Large_Intestine-cd8-positive, alpha-beta t cell
Homo sapiens, Harmonizome dataset Tabula Sapiens Gene-Cell Associations

cd8-positive, alpha-beta t cell from large intestine associated with CL_0000625 (Tabula Sapiens)

Set type: cell type
Association: gene-cell type associations by differential expression of gene across cell types
Measurement: gene expression by RNA-seq

Genes (100):
TNFRSF9, KLRC2, SLA2, XCL2, LDLRAD4, CD160, IL21R, KLRD1, CRTAM, GZMB, PTPN22, KLRC3, TSPYL2, XCL1, GPR15, CD7, CCL5, CD8A, CREM, SYTL3, LAG3, TIGIT, CNOT6L, TLX3, CD96,
PARD6G, RUNX3, FASLG, CST7, KRT86, ARHGAP9, KLRF2, FYN, JMY, SLC7A5, ATP1B3, NR3C1, TMIGD2, GNG2, ANKRD28, KLRK1, RNF125, SYAP1, SH2D2A, METRNL, AKAP5, CLEC2D, KLRC4, ADGRE5, PARD6A,
BRD1, FNBP1, PBX4, LEPROTL1, PARP8, SRRT, CNBD2, ABCB1, PDE3B, PPP2R5C, EML4, CD8B, KIF13B, IDS, AKNA, PDE4D, RELB, REL, RNF19A, CHRNE, STAT4, CXCR3, CASP8, ADAMTS17, CDC14A,
SYTL2, TNFRSF18, RGCC, SRGN, PBXIP1, ITPRIPL1, ORAI1, APBA2, DDX24, PDCL3, PTGER4, JOSD1, PTPRC, GABARAPL1, LAYN, GPR171, CTSW, HERPUD2, GSPT1, SIK3, SERPINB9, CDC42SE2, PHF20, RAB8B, FAM177A1
